Term: ICD10:I68
Species: Homo sapiens
Database: DISEASES (Jensen lab), knowledge channel; confidence from 1 to 5

Genes annotated directly (3):
- CST3 (cystatin C): confidence 4, AmyCo | confidence 5, MedlinePlus
- ITM2B (integral membrane protein 2B): confidence 4, AmyCo | confidence 5, MedlinePlus
- APP (amyloid beta precursor protein): confidence 4, AmyCo | confidence 5, MedlinePlus

Genes annotated directly: confidence 4, AmyCo (10):
APOE, HSPG2, GPC1, SERPINA3, APCS, SDC2, SDC3, SDC1, CLU, AGRN
